Short long bone
Homo sapiens, Human Phenotype Ontology gene annotations

One or more abnormally short long bone.

Identifier: HP:0003026
Synonyms: Long bone shortening; Short tubular bones; shortened long tubular bones
Parent terms: is a Abnormal long bone morphology
Child terms with annotated genes: Short tubular bones of the hand (4); Fibular hypoplasia (26); Short femur (33); Short tibia (29); Short humerus (36); Forearm undergrowth (78); Short metacarpal (139); Short metatarsal (65)

Genes with this phenotype in their diseases (78):
- ADAMTSL2 (ADAMTS like 2): geleophysic dysplasia 1 (OMIM:231050, 15/15); Geleophysic dysplasia (ORPHA:2623, frequent)
- ALG12 (ALG12 alpha-1,6-mannosyltransferase): ALG12-CDG (ORPHA:79324, occasional)
- ALG9 (ALG9 alpha-1,2-mannosyltransferase): Gillessen-Kaesbach-Nishimura syndrome (OMIM:263210, 10/10); ALG9-CDG (ORPHA:79328, occasional)
- B3GALT6 (beta-1,3-galactosyltransferase 6): spondyloepimetaphyseal dysplasia with joint laxity, type 1, with or without fractures (OMIM:271640)
- BGN (biglycan): X-linked spondyloepimetaphyseal dysplasia (OMIM:300106)
- BPNT2 (3'(2'), 5'-bisphosphate nucleotidase 2): chondrodysplasia with joint dislocations, gPAPP type (OMIM:614078, 1/4)
- C1GALT1C1 (C1GALT1 specific chaperone 1): hemolytic uremic syndrome, atypical, 8, with rhizomelic short stature (OMIM:301110, 2/2)
- CEP120 (centrosomal protein 120): short-rib thoracic dysplasia 13 with or without polydactyly (OMIM:616300, 2/2)
- COG1 (component of oligomeric golgi complex 1): COG1-congenital disorder of glycosylation (OMIM:611209, 1/2); COG1-CDG (ORPHA:263508, frequent)
- COL10A1 (collagen type X alpha 1 chain): Metaphyseal chondrodysplasia, Schmid type (ORPHA:174, frequent)
- COL11A1 (collagen type XI alpha 1 chain): fibrochondrogenesis 1 (OMIM:228520)
- COL11A2 (collagen type XI alpha 2 chain): otospondylomegaepiphyseal dysplasia, autosomal recessive (OMIM:215150); fibrochondrogenesis 2 (OMIM:614524, 2/2)
- COL2A1 (collagen type II alpha 1 chain): Spondylometaphyseal dysplasia, 'corner fracture' type (ORPHA:93315, frequent); Spondylometaphyseal dysplasia, Schmidt type (ORPHA:93316, occasional); Spondyloepiphyseal dysplasia congenita (ORPHA:94068, occasional); 6 more
- COMP (cartilage oligomeric matrix protein): Multiple epiphyseal dysplasia type 1 (ORPHA:93308, frequent); Pseudoachondroplasia (ORPHA:750, frequent); pseudoachondroplasia (OMIM:177170)
- CREB3L1 (cAMP responsive element binding protein 3 like 1): osteogenesis imperfecta type 16 (OMIM:616229, 1/1)
- DDR2 (discoidin domain receptor tyrosine kinase 2): spondyloepimetaphyseal dysplasia-short limb-abnormal calcification syndrome (OMIM:271665, 22/22)
- DDRGK1 (DDRGK domain containing 1): Spondyloepimetaphyseal dysplasia, Shohat type (ORPHA:93352, frequent)
- DVL1 (dishevelled segment polarity protein 1): autosomal dominant Robinow syndrome 1 (OMIM:180700, 5/6)
- DYM (dymeclin): Dyggve-Melchior-Clausen disease (ORPHA:239, frequent)
- DYNC2H1 (dynein cytoplasmic 2 heavy chain 1): asphyxiating thoracic dystrophy 3 (OMIM:613091)
- DYNC2I1 (dynein 2 intermediate chain 1): short-rib thoracic dysplasia 8 with or without polydactyly (OMIM:615503)
- DYNC2I2 (dynein 2 intermediate chain 2): short-rib thoracic dysplasia 11 with or without polydactyly (OMIM:615633)
- DYNC2LI1 (dynein cytoplasmic 2 light intermediate chain 1): short-rib thoracic dysplasia 15 with polydactyly (OMIM:617088, 6/6)
- EVC (EvC ciliary complex subunit 1): Ellis-van Creveld syndrome (OMIM:225500)
- EVC2 (EvC ciliary complex subunit 2): Ellis-van Creveld syndrome (OMIM:225500)
- EXT1 (exostosin glycosyltransferase 1): Multiple osteochondromas (ORPHA:321, occasional)
- EXT2 (exostosin glycosyltransferase 2): Multiple osteochondromas (ORPHA:321, occasional)
- FBN1 (fibrillin 1): Geleophysic dysplasia (ORPHA:2623, frequent); Acromicric dysplasia (OMIM:102370)
- FGFR3 (fibroblast growth factor receptor 3): thanatophoric dysplasia type 1 (OMIM:187600, 1/1); hypochondroplasia (OMIM:146000, 2/2); Achondroplasia (ORPHA:15, frequent)
- FLNB (filamin B): Atelosteogenesis type I (ORPHA:1190, occasional)
- FN1 (fibronectin 1): Spondylometaphyseal dysplasia, 'corner fracture' type (ORPHA:93315, frequent)
- GHR (growth hormone receptor): Laron syndrome (OMIM:262500)
- GLB1 (galactosidase beta 1): GM1 gangliosidosis type 1 (ORPHA:79255, occasional)
- GNPTAB (N-acetylglucosamine-1-phosphate transferase subunits alpha and beta): mucolipidosis type II (OMIM:252500); mucolipidosis type III, alpha/beta (OMIM:252600)
- GPX4 (glutathione peroxidase 4): spondylometaphyseal dysplasia, Sedaghatian type (OMIM:250220)
- HSPG2 (heparan sulfate proteoglycan 2): Dyssegmental dysplasia, Silverman-Handmaker type (ORPHA:1865, frequent); Silverman-Handmaker type dyssegmental dysplasia (OMIM:224410, 2/2)
- IARS2 (isoleucyl-tRNA synthetase 2, mitochondrial): cataract-growth hormone deficiency-sensory neuropathy-sensorineural hearing loss-skeletal dysplasia syndrome (OMIM:616007, 1/1)
- IFT172 (intraflagellar transport 172): short-rib thoracic dysplasia 10 with or without polydactyly (OMIM:615630)
- IL6ST (interleukin 6 cytokine family signal transducer): Stuve-Wiedemann syndrome 2 (OMIM:619751, 1/6)
- INPPL1 (inositol polyphosphate phosphatase like 1): opsismodysplasia (OMIM:258480, 9/9)
- INTU (inturned planar cell polarity protein): short-rib thoracic dysplasia 20 with polydactyly (OMIM:617925)
- KIAA0753 (KIAA0753): short-rib thoracic dysplasia 21 without polydactyly (OMIM:619479, 1/1)
- LBR (lamin B receptor): regressive spondylometaphyseal dysplasia (OMIM:618019, 1/1); Greenberg dysplasia (OMIM:215140, 7/7)
- LIFR (LIF receptor subunit alpha): Stüve-Wiedemann syndrome 1 (OMIM:601559)
- LTBP3 (latent transforming growth factor beta binding protein 3): Geleophysic dysplasia (ORPHA:2623, frequent)
- MATN3 (matrilin 3): spondyloepimetaphyseal dysplasia, matrilin-3 type (OMIM:608728)
- NADSYN1 (NAD synthetase 1): vertebral, cardiac, renal, and limb defects syndrome 3 (OMIM:618845)
- NEK1 (NIMA related kinase 1): short-rib thoracic dysplasia 6 with or without polydactyly (OMIM:263520)
- NEK9 (NIMA related kinase 9): NEK9-related lethal skeletal dysplasia (OMIM:617022, 4/4)
- PAM16 (presequence translocase associated motor 16): autosomal recessive spondylometaphyseal dysplasia, Megarbane type (OMIM:613320, 4/4)
- PCYT1A (phosphate cytidylyltransferase 1A, choline): Spondylometaphyseal dysplasia-cone-rod dystrophy syndrome (ORPHA:85167, very frequent); spondylometaphyseal dysplasia-cone-rod dystrophy syndrome (OMIM:608940, 4/4)
- PLCB3 (phospholipase C beta 3): spondylometaphyseal dysplasia with corneal dystrophy (OMIM:618961, 2/2)
- PORCN (porcupine O-acyltransferase): Focal dermal hypoplasia (ORPHA:2092, frequent)
- PTBP1 (polypyrimidine tract binding protein 1): STAD syndrome (OMIM:621495, 1/1)
- PTH1R (parathyroid hormone 1 receptor): metaphyseal chondrodysplasia, Jansen type (OMIM:156400)
- RMRP (RNA component of mitochondrial RNA processing endoribonuclease): Metaphyseal Dysplasia without Hypotrichosis (OMIM:250460)
- ROR2 (ROR family WNT receptor 2): brachydactyly type B1 (OMIM:113000)
- RPL13 (ribosomal protein L13): spondyloepimetaphyseal dysplasia, Isidor-Toutain type (OMIM:618728, 4/4)
- RSPRY1 (ring finger and SPRY domain containing 1): Progressive spondyloepimetaphyseal dysplasia-short stature-short fourth metatarsals-intellectual disability syndrome (ORPHA:457395, frequent)
- SCUBE3 (signal peptide, CUB domain and EGF like domain containing 3): short stature, facial dysmorphism, and skeletal anomalies with or without cardiac anomalies 2 (OMIM:619184, 6/11)
- SH3PXD2B (SH3 and PX domains 2B): Frank-Ter Haar syndrome (OMIM:249420)
- SLC10A7 (solute carrier family 10 member 7): short stature, amelogenesis imperfecta, and skeletal dysplasia with scoliosis (OMIM:618363)
- SLC26A2 (solute carrier family 26 member 2): diastrophic dysplasia (OMIM:222600)
- SLC35B2 (solute carrier family 35 member B2): leukodystrophy, hypomyelinating, 26, with chondrodysplasia (OMIM:620269, 1/2)
- SLC35D1 (solute carrier family 35 member D1): schneckenbecken dysplasia (OMIM:269250, 2/2)
- SMAD4 (SMAD family member 4): Myhre syndrome (OMIM:139210, 9/9)
- SMOC1 (SPARC related modular calcium binding 1): Microphthalmia with limb anomalies (ORPHA:1106, frequent)
- SOX9 (SRY-box transcription factor 9): Campomelic dysplasia (ORPHA:140, very frequent); campomelic dysplasia (OMIM:114290, 2/5)
- TBC1D32 (TBC1 domain family member 32): Alsahan-Harris syndrome (OMIM:621307, 1/5)
- TMEM67 (transmembrane protein 67): RHYNS Syndrome (OMIM:602152, 1/1)
- TONSL (tonsoku like, DNA repair protein): SPONASTRIME dysplasia (ORPHA:93357, occasional)
- TRIP11 (thyroid hormone receptor interactor 11): Odontochondrodysplasia 1 (OMIM:184260)
- TRPV6 (transient receptor potential cation channel subfamily V member 6): hyperparathyroidism, transient neonatal (OMIM:618188, 1/6)
- TTC21B (tetratricopeptide repeat domain 21B): asphyxiating thoracic dystrophy 4 (OMIM:613819, 2/2)
- WDR35 (WD repeat domain 35): short-rib thoracic dysplasia 7 with or without polydactyly (OMIM:614091)
- WNT5A (Wnt family member 5A): autosomal dominant Robinow syndrome 1 (OMIM:180700, 5/6)
- XYLT1 (xylosyltransferase 1): Desbuquois dysplasia 2 (OMIM:615777, 7/7); XYLT1-CDG (ORPHA:370930, frequent)
- ZIC3 (Zic family zinc finger 3): heterotaxy, visceral, 1, X-linked (OMIM:306955, 1/2)

Further genes annotated to more specific terms (214):
ACVR1, AFF3, AFF4, AGPS, ALDH3A2, AMER1, AMMECR1, ANAPC1, APC, ARID2, ASXL2, ATP7A, ATR, B2M, B3GLCT, BHLHA9, BMP2, BMPR1B, BNIP1, BRCA1, BRCA2, BRD4, BRIP1, CAMK2A, CANT1,
CCDC8, CCN2, CCNQ, CD96, CDC42BPB, CHD7, CHN1, CHST3, CHSY1, CLDN16, COG4, COL9A1, COL9A3, CPLANE1, CUL7, CWC27, DCHS1, DHODH, DLK1, DNA2, DNMT3A, DONSON, EBF3, EIF4A3, EP300,
ERCC4, ERI1, ESCO2, EXOC6B, EXTL3, EZH2, FAAP100, FANCA, FANCB, FANCC, FANCD2, FANCE, FANCF, FANCG, FANCI, FANCL, FANCM, FAT4, FBXL3, FERMT1, FGF10, FGF16, FGFR1, FGFR2, FIG4,
FLNA, FZD2, GDF5, GeneID:105804841, GLI3, GNAS, GNAS-AS1, GNPAT, GNPNAT1, GPC6, GSC, HDAC4, HDAC8, HEPHL1, HHAT, HINT1, HOXA13, HOXD13, HYLS1, IFT122, IFT140, IFT52, IFT80, IFT81, IHH,
IQCE, ITPR1, JAG1, KCNJ2, KNSTRN, LAMA5, LEF1, LMBR1, LONP1, LRP4, LZTFL1, MAD2L2, MAFB, MAP3K7, MAU2, MEG3, MEGF8, MET, MTHFS, MYSM1, NHS, NIPBL, NOG, NPR2, NSDHL,
OBSL1, P3H1, PALB2, PCNT, PDE3A, PDE4D, PEX5, PEX7, PHYH, PIGB, PIGS, PIGT, PIK3CD, POC1A, POLR3A, POR, PPOX, PRKAR1A, PRKG2, PRMT7, PTCH1, PTHLH, PUF60, RAB23, RAB33B,
RAB34, RAB3GAP2, RAD21, RAD51, RAD51C, RBM10, RBM8A, RBPJ, RECQL4, RFWD3, RIPK4, RMP64, RNU4ATAC, ROBO1, RPL26, RPS19, RPS6KA3, RTL1, RUNX2, SALL1, SALL4, SCARF2, SERPINH1, SETBP1, SF3B4,
SHH, SHOX, SIL1, SLC13A1, SLC31A1, SLC35A2, SLC39A13, SLX4, SMARCA2, SMC1A, SMC3, SNRPB, SRCAP, SRY, STX16, SUCLG1, SVBP, TAPT1, TBX15, TBX3, TBX4, TBX5, TCF4, TCTN3, TGDS,
TNFRSF11A, TNFRSF11B, TOP2B, TRPS1, TRPV4, TWIST2, UBAP2L, UBE2T, VPS13B, VPS35L, WNT7A, XRCC2, ZNF407, ZSWIM6
